ETONOGESTREL
Homo sapiens, DGIdb

Targets (5):
- AR (androgen receptor): DTC
- CYP3A7 (cytochrome P450 family 3 subfamily A member 7): PharmGKB
- ESR1 (estrogen receptor 1): TEND, TdgClinicalTrial
- NR1I2 (nuclear receptor subfamily 1 group I member 2): PharmGKB
- PGR (progesterone receptor): agonist; ChEMBL, PharmGKB, TEND, TTD, TdgClinicalTrial
